microRNA set: basal plasma membrane (GO:0009925)
Species: Rattus norvegicus
Database: miEAA, GO Annotations indirect mature

microRNAs (8):
- rno-miR-494-3p
- rno-miR-30a-3p
- rno-miR-223-3p
- rno-miR-100-5p
- rno-miR-383-5p
- rno-miR-99a-5p
- rno-miR-99b-5p
- rno-miR-34a-5p
